oligosaccharide binding
Gallus gallus, Gene Ontology annotations

Binding to an oligosaccharide, a molecule with between two and (about) 20 monosaccharide residues connected by glycosidic linkages.

Identifier: GO:0070492
Parent terms: is a carbohydrate binding
Child terms with annotated genes: disaccharide binding (3)
Aspect: molecular function
Evidence codes: IBA biological aspect of ancestor; IEA electronic annotation; ISS sequence or structural similarity

Genes annotated directly (5):
- CHID1 (chitinase domain containing 1): enables, IBA; IEA
- COLEC11 (collectin subfamily member 11): enables, IEA; ISS
- LOXL2 (lysyl oxidase like 2): enables, IEA
- SELE (selectin E): enables, IBA
- SELP (selectin P): enables, IBA

Further genes annotated to more specific terms (3):
LGALS1A, LGALS1B, LGALS3
